Disease: avian influenza
Species: Drosophila melanogaster
Database: Alliance of Genome Resources disease annotations
Description: An influenza that results in infection located in respiratory tract of humans, domestic and wild birds, has material basis in Influenza A virus (Alphainfluenzavirus influenzae), which is transmitted by contact with infected poultry. At least five strains of avian influenza A viruses (H5N1, H7N3, H7N2, H7N7 and H9N2) are known to cause human infections. The infection has symptom fever, has symptom cough, has symptom sore throat, has symptom muscle aches, has symptom nausea, has symptom diarrhea, has symptom vomiting, has symptom neurologic changes, has symptom pneumonia, and has symptom acute respiratory distress.
Identifier: DOID:4492
Synonyms: Avian Flu; avian influenzas; bird flu; Fowl Plague; influenza in bird; influenza in birds
Parent terms: is a influenza; is a Bird Diseases
Evidence codes: IEA electronic annotation

Associated genes (2):
- Acer (Angiotensin-converting enzyme-related): implicated via orthology, IEA based on ACE2 (Hsa)
- Ance-3 (Ance-3): implicated via orthology, IEA based on ACE2 (Hsa)
